# CCDC53

Organism: Homo sapiens
Source: Harmonizome dataset Pathway Commons Protein-Protein Interactions
Set type: interacting protein
Association: protein-protein associations from low-throughput or high-throughput protein-protein interaction data
Measurement: association by data aggregation

coiled-coil domain containing 53.  (NCBI Entrez Gene Database, 51019)

Genes (148):
CAPZA1, MCRS1, MYL6B, NUP62, CDC42, WASHC2C, ITGA3, CNN2, TRIM28, MX1, SRP72, SRP68, RAB5C, ACTN4, MYH9, EML4, ULK1, ATG13, IQGAP2, PTN, LRRC57, CSK, HAUS1, PLEC, CAND1,
MARCKSL1, SMCR8, SEPTIN2, RPRD1B, PLXNB2, TPD52, SEPTIN11, ITGA6, WASHC4, SRP14, ACTB, RAB1A, COPB1, CHMP4B, AP3D1, SAMHD1, SNX2, MYL6, MYL12A, RAB21, SRP54, PRRC1, RALB, STX3, CPNE1,
IQGAP1, PBXIP1, HNRNPA2B1, CKAP4, SPTBN1, LONP2, RDX, FLNB, NAA15, RHOC, DNM2, RACK1, ITGA2, IPO7, ACTG1, SLK, ANXA11, CD81, RAB11A, LDHA, CDC42BPB, ITGB4, SEPTIN9, KIF5B, HLA-B,
HSBP1, COPZ1, SEPTIN7, CD9, SH3GL1, RB1CC1, GET4, CLTC, ACTN1, FEN1, BLOC1S6, EZR, PTGFRN, AP2B1, WDR41, KPNB1, RAB8A, NDC80, KRT6A, ARHGEF7, NFS1, RHOG, SPTAN1, ABO, HLA-A,
CD46, TRAPPC3, GDF9, HNF4A, MAP4, CDK1, ABI2, TRIM33, WASHC2A, LUC7L2, FLNA, ITGB1, SNAP25, WASHC5, MYO1D, PLK1, RAB7A, NACA, CLDN3, EPB41L2, RANGAP1, SSRP1, LAMC1, MAGED2, AP3S1,
ARF1, RAC2, SARNP, VPS4B, RAB5B, RABL6, PCM1, MYH14, FLNC, C9orf72, IFIT5, CD44, LRRFIP1, ANXA6, CFL1, MSN, G3BP1, CSE1L, DYNC1LI1, RAC1, ARF5, VSNL1, OPTN

Link: http://www.ncbi.nlm.nih.gov/gene/51019
